# acetyl-CoA metabolic process

Organism: Xenopus laevis
Source: Gene Ontology annotations
Aspect: biological process
Evidence codes: IEA electronic annotation

The chemical reactions and pathways involving acetyl-CoA, a derivative of coenzyme A in which the sulfhydryl group is acetylated; it is a metabolite derived from several pathways (e.g. glycolysis, fatty acid oxidation, amino-acid catabolism) and is further metabolized by the tricarboxylic acid cycle. It is a key intermediate in lipid and terpenoid biosynthesis.

Genes annotated directly (2):
- hmgcs1.S (3-hydroxy-3-methylglutaryl-CoA synthase 1 S homeolog): acts upstream of or within, IEA
- hmgcs1.L (3-hydroxy-3-methylglutaryl-CoA synthase 1 L homeolog): acts upstream of or within, IEA

Further genes annotated to more specific terms (16):
acly.L acly.S acss1.L acss1.S acss2.2.L acss2.L dlat.L mvd.L mvk.L pdha1.L pdha1.S pdhb.L pdhb.S pdhx.L pdhx.S pmvk.L

Identifier: GO:0006084
Synonyms: acetyl coenzyme A metabolic process; acetyl coenzyme A metabolism; acetyl-CoA metabolism
Parent terms: is a acyl-CoA metabolic process
Child terms with annotated genes: acetyl-CoA biosynthetic process (13); isopentenyl diphosphate biosynthetic process, mevalonate pathway (3)
